Parietal Epithelial Cell (id:488)
Homo sapiens, Enrichr library HuBMAP ASCT plus B augmented w RNAseq Coexpression

Set type: marker genes of a cell type
Resource: https://hubmapconsortium.github.io/ccf-asct-reporter/

Genes (99):
AQP1, FBXL7, SEC16B, C3, CLDN1, KDR, PTPN21, CFB, GJA1, COL4A2, TEK, MMP2, PLSCR4, PRRX1, SOD3, FIBIN, FRZB, HTRA1, ADGRF5, IGFBP3, COL3A1, MXRA5, BGN, PTN, EDIL3,
C1R, SERPINA3, C4A, COL4A1, CFI, CDH5, SERPING1, SYNPO, PAMR1, C1QTNF5, IGFBP7, DPYSL3, DKK3, COL1A1, ANGPTL2, CNN3, CX3CL1, VCAM1, DCN, IGFBP5, CRB2, FN1, COL16A1, APLNR, FSTL1,
EFEMP1, ECM2, COL5A2, ADGRL4, A2M, COL14A1, HEPH, THY1, PLPP3, COL1A2, GLIS3, CDH11, IL33, PRICKLE2, NTN4, FBN1, RASL12, LAMA2, ADGRL2, C1S, ISLR, SPARCL1, EGFR, RARRES2, SRPX2,
SVEP1, SULF1, EDNRB, LUM, NAV2, KCNT2, PARD3B, SEMA5A, CRYAB, PPP1R3C, EDNRA, ADAMTS9, CFH, PDGFRB, ABCA8, MATN2, NNMT, FMOD, POSTN, TNS2, PDGFRA, TIMP3, TMEM47, CXCL12
